# PMC4460611-1755-8794-8-S2-S2-S1.pdf-47-MAP2K1 MAP2K1

Organism: Homo sapiens
Source: Enrichr library Rummagene kinases
Set type: gene sets mined from supplementary tables of open-access papers
Resource: https://rummagene.com/

Genes (20):
ABCB1 ADORA2A ADRB3 CCKBR CCR5 CRP CTLA4 CXCR4 DNMT1 DPEP1 GBA1 GRB2 IL1B ITGB3 MPO NR1I2 TGFB1 TLR2 TNFSF13B TOP1

Study: PMC4460611
